microRNA set: trans-synaptic signaling by trans-synaptic complex (GO:0099545)
Species: Homo sapiens
Database: miEAA, GO Annotations indirect mature

microRNAs (56):
hsa-miR-1-3p, hsa-miR-100-3p, hsa-miR-1246, hsa-miR-135a-5p, hsa-miR-141-3p, hsa-miR-147a, hsa-miR-151a-5p, hsa-miR-15a-5p, hsa-miR-15b-5p, hsa-miR-16-5p, hsa-miR-190a-3p, hsa-miR-195-5p, hsa-miR-200a-3p, hsa-miR-200b-3p, hsa-miR-200c-3p, hsa-miR-3161, hsa-miR-3163, hsa-miR-3201, hsa-miR-329-3p, hsa-miR-340-5p, hsa-miR-362-3p, hsa-miR-3679-3p, hsa-miR-374b-3p, hsa-miR-3911, hsa-miR-3924,
hsa-miR-3941, hsa-miR-424-5p, hsa-miR-4279, hsa-miR-429, hsa-miR-4307, hsa-miR-4446-5p, hsa-miR-4524a-5p, hsa-miR-4524b-5p, hsa-miR-4701-5p, hsa-miR-4791, hsa-miR-497-5p, hsa-miR-5011-5p, hsa-miR-503-5p, hsa-miR-5197-5p, hsa-miR-539-5p, hsa-miR-5583-3p, hsa-miR-574-5p, hsa-miR-588, hsa-miR-599, hsa-miR-603, hsa-miR-644a, hsa-miR-646, hsa-miR-663b, hsa-miR-6768-5p, hsa-miR-6838-5p,
hsa-miR-6840-5p, hsa-miR-6867-5p, hsa-miR-7108-5p, hsa-miR-8076, hsa-miR-8485, hsa-miR-891b
